Desmosome Dysfunction in Cardiomyocyte
Homo sapiens, Enrichr library Elsevier Pathway Collection

Set type: genes taking part in a curated pathway
Resource: http://www.transgene.ru/disease-pathways/

Genes (12):
- DSC1 (desmocollin 1)
- DSC2 (desmocollin 2)
- DSC3 (desmocollin 3)
- DSG1 (desmoglein 1)
- DSG2 (desmoglein 2)
- DSG3 (desmoglein 3)
- DSP (desmoplakin)
- JUP (junction plakoglobin)
- PKP1 (plakophilin 1)
- PKP2 (plakophilin 2)
- PKP3 (plakophilin 3)
- PKP4 (plakophilin 4)
